hereditary sensory neuropathy type 1E
Homo sapiens, DISEASES (Jensen lab), knowledge channel; confidence from 1 to 5

A hereditary sensory and autonomic neuropathy type 1 characterized by adult onset of progressive peripheral sensory loss, progressive hearing impairment, and early-onset dementia that has material basis in heterozygous mutation in the DNMT1 gene on chromosome 19p13.

Identifier: DOID:0070158
Synonyms: dementia, deafness, and sensory neuropathy; DNMT1-related dementia, deafness, and sensory neuropathy; Hearing loss ankle anomalies and neurological regression-dementia; hereditary sensory and autonomic neuropathy type 1E; hereditary sensory and autonomic neuropathy type 1 with dementia and hearing loss; hereditary sensory and autonomic neuropathy, type IE
Parent terms: is a hereditary sensory and autonomic neuropathy type 1; is a dementia; is a syndrome; is a Congenital Limb Deformities; is a Deafness

Genes annotated directly (1):
- DNMT1 (DNA methyltransferase 1): confidence 5, MedlinePlus
